MSaappa
Caenorhabditis elegans, WormBase anatomy annotations

embryonic cell

Identifier: WBbt:0006200
Parent terms: is a embryonic cell

Genes expressed here (6):
- egl-18 (Putative transcription factor egl-18): WBPaper00004833
- elt-6 (Transcription factor elt-6): WBPaper00040986; WBPaper00004833
- hlh-2 (Helix-loop-helix protein hlh-2): WBPaper00002826
- pha-4 (Defective pharyngeal development protein 4): WBPaper00031983
- tbx-8 (T-box transcription factor tbx-8): uncertain, WBPaper00006477
- tbx-9 (T-box transcription factor tbx-9): uncertain, WBPaper00006477

Genes expressed here: WBPaper00040986 (22):
rad-54.L2, eef-1A.1, dhhc-10, egl-27, C50F7.5, myrf-2, nhr-67, B0310.2, R144.3, zip-8, ceh-41, pal-1, saeg-2, dpl-1, ceh-21, glp-1, mep-1, tbx-35, sup-37, lin-26, cep-1, sdz-28
